# SPZ1 (spermatogenic leucine zipper 1)

Organism: Homo sapiens
Source: ChEA3 tissue library, prostate
Content: genes co-expressed with the factor in samples of this tissue

Co-expressed genes (300):
UBL5P3, PRAMEF22, GTF3AP1, BCL9P1, WBP11P1, ACOT12, C3orf22, RP11-72M10.4, RP11-669B18.1, GUSBP6, RPL38P4, ROPN1, HMGB3P3, RP11-122G18.9, CTC-447K7.1, HSPA8P19, AC016561.1, AC092578.1, RP4-801G22.3, AQP12A, RP4-633H17.2, RP4-771M4.2, MTND3P16, MTND4LP17, RPS17P1,
AC007969.4, CTD-2593A12.3, LIN28AP1, RP11-756P10.1, RP11-466G12.2, RP11-270B14.1, RP3-336K20__B.2, RP11-690C23.3, AQP12B, RP4-682E18.1, C1orf185, BCL2L12P1, CYCSP12, Z95704.3, RP1-130G2.1, MSGN1, CFAP100, RP11-369K17.2, AC096649.1, AC092159.1, MAS1L, MCFD2P1, RP11-373N24.2, RP11-136I13.1, RP11-798K23.5,
DPPA2P3, H1-8, RP3-522D1.2, RPL3P13, PABPC1P7, RPL17P17, MRPL50P1, CTXN3, UBTFL8, ASS1P7, IL17B, RP11-480D4.4, CTD-2195M15.1, RP11-98D18.7, ELOCP21, AC092933.3, CTD-2301A4.1, FAM170A, IL38, MRPL57P3, PRSS46P, RP11-731C17.1, RP11-517B11.6, RP11-447H19.4, AC005041.11,
CTD-2015H6.2, VN1R13P, AC069213.4, RP11-435F17.3, RP11-451H23.1, OR13Z3P, DDTP1, RPL7P17, GNAT1, NPY5R, A4GNT, RPL6P9, HTR1F, SLC6A7, RP11-492I2.1, RP11-478C6.1, DAP3P2, RP5-837O21.2, TMED10P2, RP11-440D17.5, DUX4L9, SEPHS2P1, CTD-2522B17.8, MARK3P3, OR7E122P,
PLAC8L1, EIF3KP1, RPL7P18, RP3-520B18.1, RP11-416H1.1, SEPHS1P6, BRD9P2, CTC-563A5.4, RPL23AP40, RPSAP39, RP11-478C6.6, RP11-550I24.3, RP11-648M2.1, GTF2F2P1, RP11-449H3.2, RP11-708J19.3, AOX3P, MTCO2P21, SMIM23, RP11-332L8.1, HSD3BP3, ZDHHC19, TVP23BP1, RXFP3, IL5,
POU4F3, SNAI1P1, RP11-123J14.4, C5orf52, RPL21P42, AC015977.5, RP11-72K17.1, RP11-457M11.6, CTD-3214H19.12, KRT18P63, HSPE1P23, RP11-206P5.2, TRIM61, RPL12P21, CTD-2235C13.1, RP11-57B24.1, COX6B1P5, BTN1A1, CPA3, ACTG1P1, RP11-10L12.1, SLC4A9, RP11-530A18.1, MTCO3P9, AC007679.4,
GPX5, RP11-447L10.1, ZNF366, OR14L1, RP11-764I5.1, SLC34A1, GABRG1, ALG1L6P, RP11-83A24.1, HELT, AC007919.19, GBA3, TRIML1, DDX11L10, RP11-546B8.3, SLC25A31, RP11-390G14.1, ZNF732, GAPDHP47, COX20P2, CTD-2275D10.2, HMGA1P2, CNTNAP5, SLC31A1P1, SETP11,
ZNF474, LARP1P1, ALLC, RP11-10K17.3, PRDX2P3, RP11-157J24.1, TMPRSS11GP, SOX30, RP11-529F4.1, SLC17A3, GMPSP1, AC011242.5, LRRC14B, ALG1L7P, TEX44, HUS1B, RP11-780M14.1, RP11-447H19.3, RP11-281O15.7, DAZL, ZNF602P, RP11-201K10.3, KRT18P15, AC132008.1, AC020550.7,
TXNRD3, GCNT2P1, MTATP6P13, ALMS1P1, RP11-420L9.2, RP11-65E22.2, SETP17, TEKT4, RP5-966M1.7, RP11-169K17.2, RP11-26H16.4, AANAT, TMED11P, OR7E59P, KCNMB2, ADAD1, AC009237.11, FOSL1P1, RPS14P8, CCDC185, AF196972.3, AC016894.1, VN1R20P, TMCO5A, HESX1,
TIFAB, PDHA1P1, CTC-428G20.1, RPL29P33, HMGB3P22, RP11-395L14.13, RP11-461G12.2, GAPDHP59, ZNF33CP, RPS20P4, FOXD4L1, XBP1P1, AC092651.1, RP11-529A4.4, TPM4P1, RAB5CP2, CTB-2L9.1, MTND4P11, RP11-119J18.1, CLDN18, TIMD4, FGF18, TMEM232, RP11-384L8.2, PRSS45P,
ERICH6, RP11-20I20.1, TMPRSS11CP, SPINK8, AL121657.4, MYL12BP2, RP11-567M21.3, KCNK12, SLC25A2, PRAMEF12, TTC23L, CDHR2, AFP, RP11-163O19.8, AC011742.3, ZNF603P, PIP5K1P1, LTC4S, RPS3AP25, GGT3P, RPL7P15, CDK4P1, RP11-576N17.3, SHISAL2B, RP11-529H22.1,
NR1I2, SYNPR, TMEM89, TM4SF19-DYNLT2B, RP11-381E24.4, RPS15AP16, RP11-1029M24.1, AC009237.2, AC138517.6, RP3-400B16.2, FFAR1, ARHGAP42P5, LTO1P1, RP11-395C3.1, MGARP, RP11-72K17.2, TMPRSS7, SERBP1P3, SOWAHA, ROPN1B, RPL7AP26, RP11-501M7.1, NKAPL, RP11-723O4.3, CCDC190
